# parkinsons disease

Organism: Homo sapiens
Source: Harmonizome dataset GAD Gene-Disease Associations
Set type: disease
Association: gene-disease associations curated from genetic association studies
Measurement: genetic association by data aggregation from genome-wide association and other genetic association studies

A progressive, degenerative neurologic disease characterized by a TREMOR that is maximal at rest, retropulsion (i.e. a tendency to fall backwards), rigidity, stooped posture, slowness of voluntary movements, and a masklike facial expression. Pathologic features include loss of melanin containing neurons in the substantia nigra and other pigmented nuclei of the brainstem. LEWY BODIES are present in the substantia nigra and locus coeruleus but may also be found in a related condition (LEWY BODY DISEASE, DIFFUSE) characterized by dementia in combination with varying degrees of parkinsonism. (Adams et al., Principles of Neurology, 6th ed, p1059, pp1067-75). A neurodegenerative disease that results_from degeneration of the central nervous system that often impairs the sufferer's motor skills, speech, and other functions. (Experimental Factor Ontology, EFO_0002508)

Genes (8):
- PINK1 (PTEN induced kinase 1)
- BDNF (brain derived neurotrophic factor)
- PRKN (parkin RBR E3 ubiquitin protein ligase)
- MAPT (microtubule associated protein tau)
- GSTO2 (glutathione S-transferase omega 2)
- GSK3B (glycogen synthase kinase 3 beta)
- SNCA (synuclein alpha)
- LRRK2 (leucine rich repeat kinase 2)
